TDG (Homo sapiens): relations recorded in MSigDB transcription factor motif sets

TDG has its expression controlled by ATF4; LEF1; NRF1; SREBF1; STAT1.